Organism: Homo sapiens
Source: Enrichr library Rummagene kinases
Set type: gene sets mined from supplementary tables of open-access papers
Resource: https://rummagene.com/

Genes (11):
- ANGPT1 (angiopoietin 1)
- ANGPT2 (angiopoietin 2)
- APAF1 (apoptotic peptidase activating factor 1)
- ATM (ATM serine/threonine kinase)
- BAD (BCL2 associated agonist of cell death)
- BAX (BCL2 associated X, apoptosis regulator)
- BCL2 (BCL2 apoptosis regulator)
- BCL2L1 (BCL2 like 1)
- BRCA1 (BRCA1 DNA repair associated)
- CASP8 (caspase 8)
- CCNE1 (cyclin E1)

Gene list: PMC6352339-12858 2019 105 MOESM1 ESM.docx-0-AKT1 AKT1
Study: PMC6352339
